# ELK1 (part 1 of 4)

Organism: Homo sapiens
Source: Harmonizome dataset ENCODE Transcription Factor Targets
Set type: transcription factor
Association: target gene-transcription factor associations by binding of transcription factor near transcription start site of gene
Measurement: transcription factor DNA-binding by ChIP-seq

ELK1, member of ETS oncogene family. This gene is a member of the Ets family of transcription factors and of the ternary complex factor (TCF) subfamily. Proteins of the TCF subfamily form a ternary complex by binding to the the serum response factor and the serum response element in the promoter of the c-fos proto-oncogene. The protein encoded by this gene is a nuclear target for the ras-raf-MAPK signaling cascade. This gene produces multiple isoforms by using alternative translational start codons and by alternative splicing. Related pseudogenes have been identified on chromosomes 7 and 14. [provided by RefSeq, Mar 2012] (NCBI Entrez Gene Database, 2002)

Genes (10896):
MDH1B, COMMD6, CCR10, TMEM161A, H4C5, INVS, TNFSF15, C19orf73, EXOSC10, CENPV, ANKRD10, MIR4258, TIPE1, MIMS1, TBC1D17, PGP, MTCP1, MIR3191, INO80B-WBP1, SLC16A5, CC2D1B, MIR374A, HAGH, RABEP2, ITGA6,
IGF2R, SOCS7, MVD, GINS1, IL4I1, SLC2A5, SLC25A6, IL17RA, ELMOD3, IFT52, PPP4R2, RFC3, GLT8D1, COL14A1, PHB1, BUB1B, MTFR1, APOO, LOC283731, SIGLEC10, GFOD2, PKIB, SPATA2L, METRN, HJURP,
RAB2B, TEPSIN, MIR191, KLHL23, RRAGA, LOC149950, CDPF1, TBPL1, H3C6, RARG, ILRUN, SUSD3, PNPO, DANCR, TOP1MT, ANAPC13, CD63, IL20, ESYT3, SLCO5A1, NPBWR1, SRCIN1, ICE2, MOCS2, H2BC12,
COA5, OCIAD2, BMAL1, ELOC, PSENEN, ADD2, TMEM258, SLC16A6, CDH13, NDUFB6, P4HA1, PARVG, EVPL, FIBCD1, CCDC137, KCTD20, LRRC37A3, HM13, NCOA6, PDCD6IP, EMC10, LOC644961, G0S2, AJUBA, BFAR,
TNPO1, KMT2E, POU2F2, ACVR1, MSRB2, MBNL2, DTX4, MOK, MED13L, GGN, PLK4, SNRPB2, CYB561A3, FAM86EP, GRAMD1A, PLEKHG1, DPH3, FAM53B, NDUFV1, ABI3, RAD52, METTL6, LSM11, PARP12, GSTO2,
PDXDC2P-NPIPB14P, MIR199B, NSRP1, RAB3GAP2, SPOCD1, HES7, ASB1, DESI2, EFNA1, PLEKHA3, IPO8, ELOVL1, NOPCHAP1, CAPN1, DRC3, CALCB, TAF1, DNAJC30, PTPRG, PKIA, MCM8, SLC44A1, CXCR4, LY6E-DT, RRS1,
NPDC1, PIGC, BABAM2, DIP2A, OVCA2, SP3, KRT12, CRPPA, MIGA1, ARHGEF10, DDX10, NAA35, FAM133B, ELK4, LRP6, MTA3, PIP4K2C, HCN2, SNORD116-7, ABCC1, TMTC4, HIBCH, KHK, TOMM5, BAG4,
SLCO3A1, CREG2, RBM18, SECISBP2, DNTTIP2, FRRS1, AP1G2, SMYD3, MAN2B2, MISO1, COXFA4, CHMP2B, SPCS3, CYCS, MFAP5, PCBP1-AS1, STUB1, CMC1, MIR3650, COPS4, AK3, KCNK15, LINC02817, DOK2, ALG3,
SPRY1, GJB3, OSBPL2, ABRAXAS2, SEC24C, ADPRH, MIR92A1, APOA1, RPL36A, CUL5, CLPP, PRCC, SAMD4A, MYPOP, MINDY3, CDCA4, ACTR2, MIR223, TRAPPC2L, SBK1, ABHD12, RPAP2, EPHB4, BTLA, CEACAM21,
PLD4, CSAG1, DNAJC22, TAOK1, APLP2, LOC100289561, CNPY2, BDP1, PPIH, CPT1A, TAL1, DCTN5, MRS2P2, RMC1, RIOX2, MPZL1, DPF3, PPM1G, NXPH4, COPG2, GHDC, CSNK1G3, CARD14, CLN8, MIR3621,
MIR661, NES, ST7-AS1, RETREG3, SF3A2, RPP38-DT, MRPL15, PORCN, CEP104, STAG3, SLC39A9, ICA1, RNASE4, PACC1, OAZ3, ITGB1BP2, SMPD2, TGS1, SPATA12, HMGN1, NUDCD3, CDCA2, DCLK2, TMED9, SIN3A,
RPL13, CD6, ARMC2, KAT8, GPR176, ARVCF, DDX53, HYCC1, LONP2, DHFR2, CST9, GPATCH1, DENND3, FBXO32, SEMA6A, BDKRB2, ID1, HECTD3, ACTRT3, AGGF1, CBY2, RFFL, KPNA6, AGO4, MEAF6,
NEGR1, HOXC6, H4C12, RPGRIP1L, C1RL-AS1, PMS2P5, SCG3, BRSK2, RBM22, ARFGAP2, ANGPTL2, PRNP, PSMC3, MGAT2, TMEM167A, HDLBP, ITGAV, GXYLT1, SLC36A4, RBM42, LRRC45, IVD, TAB1, MAPK3, HEXIM1,
IMPA1, BRCA1, CDC42, GSTZ1, POLK, IZUMO1, CD37, ACOT4, SPIRE2, SDHC, SRFBP1, GNAZ, HSF4, GRHPR, SRRD, MRPL19, TBC1D25, LOC100506178, B9D2, RPS27, GTF2B, SAXO6, TOR1AIP1, FANCA, HAUS1,
SLC25A13, SSR4P1, CHKA, NUDT3, MIR4530, TMEM45A, PDZD11, TNFAIP1, GGCT, LOC100294362, ACOT8, LDB1, TMEM41A, NOP2, MIR330, CSNK2A1, NFATC4, ARHGEF39, DNAL1, CTNNAL1, SELENOM, MYO6, RPL7A, FAM199X, MRPL45P2,
NXF1, QPRT, ADARB1, RPAIN, CCDC69, PRKAB2, RAB4B, SYK, GPR33, CDK9, SUPT6H, SELPLG, FXN, CRELD1, AP1S2, ESPNL, CDK6, HSD17B12, ORMDL2, SFI1, COQ10A, EPSTI1, ATG16L2, THRA, SERHL,
ABHD10, STYX, CDKN3, MYL4, NAE1, ATP5PF, MIR3928, ADORA2A, DERA, CYREN, CDKN2A, RPL32, TRIAP1, ARF5, BTN3A2, PPP3R1, IL17D, TFEB, FZD9, PLSCR4, DEAF1, SLC38A1, PDZD9, ATAD5, BMF,
LOC646862, MEX3A, DUSP12, HAUS2, PHRF1, PDK4, PFN2, IFT88, PGGT1B, TCEAL1, SPEF1, QTRT1, MIR4710, MRPS31, PSME3, THOC2, PRRC2C, ZFTA, BRIP1, ARB2BP, CHMP4A, ESPL1, KRCC1, FTSJ1, CLN5,
PNO1, GEMIN4, CHAF1A, KDM4D, SLC9B2, STEAP1, DDN, BLNK, IFNAR2, MIR1306, KDM5C, SMIM8, CRTC2, EIF2AK2, PXT1, NXT1, SH3BP1, CD300A, STK39, PHF13, IL2RB, CFAP69, SNORA66, PRKCD, TRAF4,
STAG1, SEPTIN7P2, TEN1-CDK3, GALNT4, MICOS10-NBL1, FBXO11, MAP4K5, CD47, MIR339, MAPKAPK3, SIRT4, CD82, THAP9, SGCE, FMNL3, PHYKPL, GLTPD2, MTX1, RPL32P3, S100A4, BTBD9, TMEM39B, NUDT21, CPEB3, GOT2,
LY9, OGFOD1, PYCARD, PCYT2, CIRBP-AS1, NYAP1, PIMREG, GCDH, PSMC4, SH2B3, EPS8L3, LRATD2, RBM28, RBFA, POLR3G, SNORA56, INPP5B, MOB1A, NDUFS3, THOC3, MIR638, MIR378D2, FRA10AC1, HOMEZ, ERGIC1,
NSUN4, PRUNE1, LRRC70, CCDC85A, HTR3A, SCNM1, SLC29A2, FBXW5, ARPP19, ALDH1B1, TMEM150A, NDUFC1, OTOP3, NOP16, KXD1, FBXL4, PERP, LCNL1, SPATA20, MCOLN2, CAP2, SERGEF, LOC645513, AKTIP, SH2D4A,
TMX4, SAT2, ARSK, MARS2, NOL4L, TCEANC2, CNPPD1, ENTREP3, CDC42BPG, SAXO2, BRD9, RNF213, AP1M1, SNORA14A, NOTUM, ATP6V0D1, NMD3, APH1B, ECD, FOXO3, SLIRP, RSPRY1, SIRT2, DNAAF9, MIR554,
MIR181A2HG, TOP3A, KLC3, SMDT1, SASH3, ARMCX5-GPRASP2, SAP30, DCAF16, EYA4, DRC9, HYCC2, NR1H2, MFSD1, ADAR, MAP3K3, PPM1K, RIC1, MIR545, SMIM12, CENPK, OSBPL7, ROMO1, PACSIN2, C1orf226, EDEM2,
GFER, FURIN, DNALI1, CPSF6, MIR1224, C1orf159, SLC4A1, RPL23, RPP38, TAF1B, PTPRVP, STAT5B, PTBP1, EEF1AKMT3, SNX3, STX5, GBF1, RIF1, DCAF6, LOC100630918, RHPN1-AS1, CCDC82, PGAP3, TGFB2, DZIP1L,
SNORD110, DGCR2, TDG, TAF1A, MUTYH, TP53, PIGL, SNORD25, KIFC2, OBI1, CPNE7, SETD7, TMEM43, GINS4, KIF15, SSRP1, GRIPAP1, IRF9, NOXA1, BIN1, ARMH3, PSMD6, SPECC1, LIPT2, RAP1GAP,
CSE1L, RPL19, DDX5, TOB1, PTGS2, KLHL6, CD8A, BATF, GPC1, RAD18, LYSET, TMEM52, RUFY4, SEC61G, HEXA-AS1, BET1, SCARNA2, MIR4757, LOC285484, STX3, AP3B2, AQR, SRRT, TASP1, ARMC7,
ADPRS, AATF, PCBD1, ABHD5, ESPN, SEMA4B, CERS6, MED26, MTHFD1, FOXRED2, SHF, PGPEP1, RFC4, NUDT15, PNPT1, MYO15B, OSGEP, ABRAXAS1, SANBR, IKBIP, SIRT3, CASS4, CDAN1, RIOK3, SHBG,
CAPZA1, SDF4, TMX2-CTNND1, C10orf71, H4C9, ARHGAP19, LMNB1, STAG3L2, MIR933, STAT3, FAM222B, PSMB5, ARID1B, PATJ, NACA, SLTM, RAB23, MICALL2, MCM3, NUP37, LARP4, KCNC3, RIOK2, SCT, GNG5,
GID8, LOC100505622, MYDGF, NAPG, TMX3, SLC25A20, PHKA2, CDC42SE2, EIF5A2, ADSS1, EMC3, ADAT2, INF2, EIF5A, CLOCK, TOMM40L, ATP7A, HMGCR, RNF139, PIK3AP1, CDCA3, SKA3, NECTIN1, DNAJB6, MST1,
ABCC3, MYCBP2, MEIG1, SEPTIN2, SNAP29, CYP51A1, MAP1LC3B2, CYTH1, RPL21P28, FLYWCH2, FOXM1, ETFB, FAR1, PPP1CB, ATG7, ESCO2, RAD51C, HNRNPH1, AUNIP, SNORD36C, FZD5, ARAP3, TAB2, LMLN, SZRD1,
DCUN1D4, SACK1H, LY75-CD302, CSNK1E, PTRHD1, KANSL3, AP1B1, SPAG4, MIR21, ANXA4, SNX22, ARID5A, SMARCA5, OSGIN2, MRPS26, MIR718, EMC9, BCL7B, PXN, NOXO1, LOC100507501, PBLD, HSPA12A, AURKAIP1, NR1D2,
TMSB10, TOP6BL, RNF44, ATP6V1H, ASPHD1, SNORD37, MTFR1L, SNAP23, BCS1L, FAM177B, H3C10, PAQR3, STIM2, SNF8, LCP1, DOCK2, TAX1BP3, SCCPDH, CCDC25, CIDECP1, ORMDL3, CHD8, LIMD2, SPINT2, ZFTRAF1,
COL8A2, HSPB2-C11orf52, CAND1, ARHGAP26, TAF1D, PITPNB, PNPLA4, PIH1D2, NBPF1, LRWD1, MYO19, ABCB10, CCT6B, CIAO3, REXO1, PDE8A, KMT5B, MNS1, PSMC2, NMRAL1, TIPARP-AS1, MACIR, LSM4, NDUFAF8, CASK,
CTNS, DESI1, ARHGAP31, GPAM, SNX32, NFIL3, CTDNEP1, GLUL, MORF4L2, RBM19, GPS2, CZIB, FBXO38, PSEN1, DDX12P, LOC100131347, PCBD2, LYRM4, IMPACT, NPY4R, MIGA2, PIN1, MIR4736, NDUFB9, CDK3,
MYH16, RRP9, CUL1, RBMXL1, OGFOD2, TMED5, SLC25A15, GPR15LG, CCDC87, MIR4716, PIK3R1, LYPLA2, CAMK2D, MKNK1, CALHM2, SNORA7A, STX18, SMAD2, BLOC1S4, SMS, DVL2, C2CD5, MIR3202-2, PLIN5, DECR1,
IRGQ, RFT1, FAM204A, SH3YL1, ARB2A, FAM111B, DLAT, SMAD1, CAMK4, KIFAP3, FAM174A, CLIP2, ACLY, BHLHE41, SCAMP5, BMP6, MIR658, PLXNB1, FKBPL, SNN, TMEM80, FTH1, OR51B5, SNORD74, SQOR,
ATRN, PIGF, SAV1, HPN, MKLN1, NMNAT1, CYBB, DEMA1, AEN, DERL1, SMARCB1, LOC145783, PRDX5, COG8, FAM174C, LOC100507053, HOOK1, GMFG, SYP, NDFIP1, SEC16B, CARM1, CALM2, PAIP2, PPP1R36,
TBCD, ACYP1, INTS5, RP1L1, SFSWAP, CARD6, PMPCB, LRFN4, NKAP, NT5DC2, CTDP1, TMEM129, CNOT6, MRPL27, C17orf75, LRRC20, CYSTM1, ECSIT, SLC11A2, AIFM1, GDAP1, SLC6A9, RPP25L, DIAPH1, LMO2,
PPOX, ITPKA, STAR, CHTF8, PARP11, CLCN5, RP9P, EFTUD2, UQCC5, SNORA6, DNAJC11, CCDC22, NEDD9, CPEB2, AUP1, CLIC3, NOM1, PSRC1, AASDH, SLC25A46, CD38, TIMELESS, TMEM185B, PRKRA, SSR3,
CCNB1IP1, CDK10, TNFRSF13B, SLC16A1, SPRYD7, MLLT6, CDC42SE1, PRKACA, HEATR1, NEO1, BLM, AP5M1, MAGIX, MRPL41, CISD2, TMEM191A, SPDYC, EFEMP1, RGMB, FMNL1, HMGN2, H4C2, SCO2, SHFL, RNF40,
HPS4, HOXC5, NDUFA5, BMS1, C6orf62, FAT4, TAF15, AKR7A2, ASB8, LRRFIP2, TBK1, TMEM209, TNK2, NDUFAF7, BNIP5, PREX1, ABCA17P, SPHK1, RB1, RSRC2, EIF1AD, FAAP100, RSPH3, PSCA, GINM1,
RAMAC, AFTPH, RRP8, MORC2, DALRD3, FMNL2, MIR4252, MAPT, SNURF, TLR3, RPL37, EEF1E1, CLK2, BOLA3-DT, RNF169, LOC100287015, KIZ, ING3, SKAP1, POLR2L, CTU2, MAST2, ENOX2, CCDC43, NCF4,
PPP2R5D, NDUFA8, CTDSPL, DHRS4L1, EVL, INTU, OTUD6B, MRPL53, SYT7, MIR4754, TMBIM1, RPS6KB1, FAM217B, MYADM, P2RX7, ACTMAP, IL12A, DUSP5P1, TNPO2, OSBPL11, SLIRP-OT1, LIN37, SPDL1, SMC2, NHSL3,
LRRC8C, FAM24B-CUZD1, EPB41L4B, FBXL20, SMG5, OAS1, FARP1, SLC12A4, PRKAR1A, BTF3, HAAO, MIR3655, RBM3, DCPH1, CTSO, LAX1, HSPB9, EVPLL, NDUFB3, ATP5MC1, MIR4665, GORASP1, PHACTR4, PPM1J, SIM2,
CYP39A1, PWWP2A, ISG20L2, NTRK1, ASTE1, SF3B1, RAB11FIP2, SHKBP1, H2AC14, CKLF, FAM91A1, FHL3, RGS19, PRKX, EIF4G2, GRB2, SNORA5A, MACROD1, ARL2-SNX15, OXCT1, PPP2R5A, CPAP, ACSM1, KRT80, CAPN5,
TERF2IP, SPTBN4, PPA2, CYB5R4, HDHD5-AS1, ANKRD20A3P, TMED4, EMC8, CENPH, SSH1, KIAA0319, RDH5, INAVA, DCAF11, DOC2GP, EWSR1, PYY, NADK2, MFSD11, MTF1, PCTP, ALDH7A1, ISY1, ST7, COL7A1,
DDX24, NFKB1, ETFDH, NFATC2IP, PRKAR2A, ASF1B, MANBA, NOD2, MRPS23, MAN2B1, PYROXD2, ARNT, GGT7, PLTP, GPER1, LOXL2, CDNF, RNU12, GPATCH11, ELAVL3, HPF1, NIPAL2, KLK10, IER5L, FOXO4,
RIC3, DNAJA3, SLC25A29, NAGS, MRPL42, FGFR3, JMJD6, FTHL17, RTF1, CAMTA2, EBF1, MRPL16, FBXO36, SCOC, ARHGEF3, NAA20, PIGP, CCNT1, SENP5, MGST3, KIF20A, CETN2, HSPH1, SP140L, THADA,
RPS7, KHDC1, NT5C3B, NDUFA11, RXFP4, GPR35, SHTN1, ATP5PD, CCDC71L, CD247, AKAP8L, RET, RPL39, PPP1R13B, PPP3CB, MIR145, CCDC34, CHMP4C, BRD3, GTPBP10, C18ORF21, PAIP1, SNORD77, GFRA4, MIOX,
PALD1, EXD2, NPFF, TAL2, BRCC3, OGT, PITPNC1, RALGPS2, CHAC1, SCGB1C1, BOD1, SLC35D3, FXR1, TNFRSF1B, KDM3A, DCLRE1B, TRAPPC2B, CCDC186, METTL8, DPH6, PPIE, P2RX4, KLC4, PTPRJ, PIP5K1A,
SIAH2, FGD6, TIGD2, CCDC146, RNF19B, TGIF2, ME3, KLHDC10, DNAAF11, RCN1, SMG8, PUM2, SCIMP, SEPHS2, MBOAT7, NIP7, TMEM164, TMEM65, RNF4, NAP1L4, SERP1, NME2, CGGBP1, ADGRG7, MIR3615,
FCHO1, TPP2, ITPR2, GSDME, ANKRD52, TOGARAM1, CHD1, RAB6A, MICU1, DOCK8, CCDC39, SYNJ1, PABIR1, RAD21-AS1, ORC1, SPRYD4, ORC5, PPP1R14A, PRADC1, AANAT, SOD2, SELENBP1, SLC7A2, PXYLP1, LYN,
PRKCE, FAM66B, FMC1, PTPN1, IGDCC4, JHY, PRR19, SLC67A1-AS, RGS16, MIR4461, SMIM10, CD46, OTULIN, DVL1, EIF5, ADD1, LINC00313, AKR1B1, POR, RRAGC, ACAP2, NMT2, CIBAR1-DT, ACP1, SUGP1,
NAPRT, EXOC3L1, CITED2, C5orf34, CCT6A2P, PLIN3, ATP2A2, ERCC6L2-AS1, TCTA, PARP8, EPS15L1, THEM6, SEC61A1, HELZ, TBC1D16, HOXC9, GPI, LARP7, P2RY11, NECAP2, GNA13, SGMS1, EIF3A, DNAJC25-GNG10, NAXD,
RNF41, RNF135, LRRIQ1, PIGG, ETV7, EEF1AKMT1, PEDS1, MRPS7, B3GAT3, DNAJC16, LINC00471, DAPP1, SNORA16A, LENG9, SGPP1, MMS22L, NGDN, BOD1L1, GSS, ARHGEF16, NDE1, DUSP2, NIPA1, TP53INP2, PIK3R2,
OIP5, COMMD10, CRY1, CAT, PHLDA1, PPP2R3C, DNAJB14, SPEN, EPS8L2, CCNH, SLAMF6, SPATA2, HSF2, TMEM128, CCDC92, RAB32, CEP290, CCNJL, KRI1, GON7, FRG1BP, ELK1, PPP1R3D, MIB1, OGFR,
LOC100132356, EP400P1, SNORD61, SLC35F6, LOC284632, DNAJC28, POLR2E, IL10RB, TPI1, THEM4, ERCC6, RFX1, SLC43A1, QSOX1, OXTR, MAN1A2, ARK2C, ASB2, SLC25A32, RPS13, CLMN, PTPN18, LOC100533997, LOC148413, FKBP11,
ALDH6A1, TM7SF2, SFXN2, GDI2, PEAK1, GLYR1, MANEAL, SYPL1, BROX, PRKCZ, MCCC1, CUEDC1, CWF19L1, ADCY3, IRF2BP1, CTNNB1, GRN, NME7, MIR22HG, OSER1, CDK2, STARD9, PTGDR2, TMEM190, DHTKD1,
KIF11, CCDC47, COX5A, IL23R, MIS18A, E2F2, CUTA, EFNA4, RHEB, PPP3CC, CTSA, SGPL1, LOC100506083, OAT, ARF1, MIR4453, N4BP3, STOML1, KCNQ5, ACSL4, CATSPER2P1, PET100, CAHM, ARID5B, PSMB6,
FAM135A, TRMO, MIR623, ANO6, CLEC2B, FAM120A, RBM26-AS1, SIRT7, DCAF13, MAP3K5, CXXC1, GNL3, BIN3, GTF2H1, RRP1B, HMGA2, SH3GL1, ABHD6, BTBD19, PCCB, TMC5, PPP2CB, NRF1, HPS3, RHOC,
DIPK2A, CHRNA9, SIRT1, MAGOH, KRT17, FYCO1, MIR210, PLPPR2, PILRB, ANKRD24, MAK, EXO5, CLCN3, FAM20B, TSLIG3C, PPIB, PTPN13, JKAMP, SLC7A5P2, RAB28, PALM2AKAP2, PLXNB2, ARL8A, ERBIN, EIF4EBP2,
SNORA65, GALM, PLA2G4C, C11orf71, LOC100505715, HEXB, LINC00111, FNDC3B, HHATL, SWAP70, PEAR1, ERO1A, SLC16A3, HBQ1, LOC729506, HEXIM2, SSBP1, CHEK2, B3GNT2, ARHGAP18, GAPDH, MON1B, DUS1L, SACK1G, CCT4,
RFX2, LARS1, RSPH6A, SHPRH, MARCHF9, CATSPERZ, CAMKK1, SGMS2, SLC25A40, MOSMO, MIR7-2, ICAM2, SLC25A22, SYAP1, CDK5RAP3, CA8, BANP, SZT2, LMBRD2, NDUFA9, MIR4280, LTB4R, TMEM41B, SNU13, MIR632,
TAF13, MGME1, APEH, BECN1, PGS1, PICALM, TACO1, GLB1, FGL2, BCL2L13, SNW1, EHHADH, LZIC, NMB, TBC1D20, ADRM1, SETD1A, RAP1GDS1, PLCG1, CSKMT, DDX46, DUSP5, ARL4D, MATR3, MIR4479,
AACS, SOCS3, HSF1, MPPE1, SNORD48, MAFF, ALG11, SIK2, RALGDS, DOP1A, LEKR1, LINC03042, CFAP184, ELL, HGSNAT, C17orf58, LACTB2, TNRC18, CBX5, ADARB2, TCAF1, DNAAF1, PCSK4, ANXA3, RANGAP1,
DMTF1, MEA1, AVEN, TOM1, PARL, RNF168, RNF5P1, SETD4, LOC728730, ELP5, SAMD11, CSPG4, LOC155060, CMC4, PSPH, TARS2, ADGRF3, MRPL24, PRCD, SERINC4, HADHB, CFAP210, POLR3GL, PLCG2, DYRK3,
DHX35, SLC1A1, TMEM87B, GPRIN2, BBOF1, ISCA1, TBX21, IL17RC, GPR19, ABL1, MPDU1, SNORD30, LRRC28, DCDC1, MIRLET7BHG, APBB1IP, RNF126, MIR3678, SPIRE1, PRICKLE4, FASTKD4, NPY1R, RPL36, ATP5MC2, C16orf86,
HIRIP3, ATP1A1, PTPRE, LOC100129518, GATA6, ABCA7, FBXL14, BRME1, MFSD2B, MPG, GMCL1, PTGFRN, MYO1D, CHODL, CD52, KCTD21, GIT2, FEZ2, H2AC20, CTBP1, ARPC5L, PTPN7, IGF2BP3, PIERCE1, ERLIN2,
CHST12, TNFRSF10A, FGFRL1, CCNI, MTHFD2L, CSF2RB, LOC100134868, ITGBL1, ATG9A, MAPKBP1, SRSF11, ANKRD11, S100A2, CALD1, UTP4, EIF4A1, FDFT1, MACF1, CCNG1, TEP1, RUBCN, DLG2, MN1, RPL18A, IFT46,
BAZ2B, LAT2, MIR210HG, PDE4DIP, IFT22, POLE2, ATG2A, CCDC148, LIG3, ENKD1, INSYN2B, CDC42BPA, PBX4, DRAM1, HSPE1-MOB4, SNORD72, PAQR4, ACOT9, CYLD, RFC5, PLEKHG3, PSMD2, MTAP, TET2, HFE,
SNX16, BLMH, TERC, ANKRD30BL, COL5A1, DYRK1B, EEF1AKMT2, SKIDA1, ABCD1, CDK5, HHAT, ADAM10, CCR5, NDUFA10, LRGUK, PMS1, TIMCC, KMT5C, ISY1-RAB43, TREX1, PRELID3B, FITM2, SEMA3B, CLHC1, SNRPF,
NDUFB5, MED22, GTF3C6, RFXAP, ACSF2, RMDN1, EPHB1, ITGA4, MEGF8, PPP6C, ZNF473CR, H2AC13, CEBPB, ERP44, DHRS3, DHRS4, GALC, NPM1, SLC61A1, SEC31A, CARHSP1, NUMB, PPWD1, PDXP, C6orf52,
POLR2A, CCDC107, SNORD47, FAM241B, FAM86C2P, RAP1A, LCN8, CORO2A, H3P6, CEP170B, FDXACB1, CHPF, ATP10D, EXOSC8, PANK1, SMIM10L2B, RANGRF, CLASRP, MIR1324, CENPO, CTIF, TBL1XR1, TCOF1, FOSB, LOC284865,
MSTO2P, EID3, RPL10A, CARF, GNPDA1, ATP5MC3, LILRB4, SPACA5, MLLT3, MTIF3, TCP11L1, BRAT1, LOC220729, FLNA, PTPRT, LRP1, MIR3613, MTUS1, POLD3, REEP4, H1-4, MOSPD2, CCT5, CYBRD1, MIR3912,
CRABP2, STPG2, DDX56, ALDOA, RNF215, MECOM, RNU4ATAC, PDLIM7, MIOS, KIF18B, GLYAT, POLR2J4, LOC100133315, BRWD3, PPP2R1A, MXRA8, SLC25A39, MED28, GTPBP3, DCBLD1, MIR4732, ARGLU1, PLEKHA1, EML3, SELL,
PDCD10, FLJ36000, CACYBP, MIR17, STON2, TAPT1, FAM111A, CKB, SVBP, CLTC, NECTIN3-AS1, TFR2, PYCR2, H2BC11, FAM131B, CFAP68, SKIL, FBXW11, NAA15, NOL3, ADH5, COX8A, CRACR2B, RPS15, LOH12CR2,
MRPS16, PSMD7, HTATSF1, SCARNA17, SNRNP35, GNB1, IKZF3, EFNB1, LOC652276, GTF3C2, RAB34, DEFB1, FAM168B, CDK2AP2, SLC26A5, CENPF, NUP160, MIB2, MIDN, FGF21, BCAP29, ADHFE1, SHC3, NFE2L1, DDX39B,
PTTG1, MIR4799, TMEM25, FGF19, TRAF1, KIF2C, MAN1A1, DCAF17, SREK1IP1, KLRC4, MIR4457, MTMR2, LRCH4, GFM2, MRPL44, GOPC, RHOBTB3, GLIS2, NFIX, DEK, GATAD2A, PLEKHA8, HSPB1, DMWD, MMADHC,
CLPX, MCRIP1, TRAPPC6A, TLNRD1, SMU1, EIF1AX, TIMM8A, DLST, DDX49, C6orf120, CCNQ, MAP3K8, RNPC3, RARA, BNIP3L, SDSL, NUP214, COX17, PM20D2, PPP2R3B, SDE2, RAVER1, CAMLG, SLC47A2, RBM39,
POM121, ADGRG5, ATP9B, GAL, LCN2, MIR3153, RGS5, TPP1, CCNP, MED27, FNDC3A, BAIAP2L1, TPRKB, HMSD, LOC283710, FUT4, ATOSB, TPD52L1, RRP15, HTT-AS, HR, API5, LY6E, MRPL32, RHOH,
NOS3, LINC00339, ODF2, ERI3, BRPF1, ATXN10, MIR30D, FBXO42, LLGL1, ATP5MF-PTCD1, RUNDC1, FAM174B, GABPB2, NME6, BCRP2, PAK1IP1, ASPM, CASP9, RNF151, ATF6, ADSS2, ATF4, SLC2A8, TIMM13, SMARCD2,
PURB, POLD4, OSBPL10, NICN1, H4C16, ATAD2B, SNORD12C, BOK-AS1, AQP5, AFF1, SH2D6, TESMIN, SUPT5H, MMRN2, TFB2M, SNORD46, FBXL8, RNH1, NUP153, NEDD8, MGMT, COMMD8, ENC1, EOLA1, PMEPA1,
TMEM143, ANTKMT, MUS81, MRPL37, DDX31, PREP, HMG20A, SNRPC, CYP20A1, NUDT2, PSME3IP1, NAAA, ARHGAP45, PSD, AGPAT1, TOM1L2, FANCI, CFAP126, BLZF1, PSMA2, INHBE, LGMN, NARF, SERTAD2, RAB36,
EPHB6, EVC2, SESN3, MFAP3, EFR3A, BAHD1, COL25A1, CTH, HNRNPM, LINC01587, FUNDC1, DRG2, PROSER3, KCTD2, ACY1, DMD, EEF2K, SNRPG, GDE1, NFXL1, NUCKS1, TMEM50A, IRAK4, MAFG, SOX12,
CCND3, CDC20B, NUDT18, CYB5D1, FASTKD2, LINC00652, TCERG1, SPACA9, CHIC2, SNORA52, RPS19, NTMT1, C4orf46, CPVL, ATP6V0E2, FAU, LHX4, ADAMTS5, PYROXD1, PALMD, SPOCK1, SLC35C1, FBXO2, CD55, KCTD16,
MTA2, RPS29, JADE3, C5orf22, ETHE1, TMEM214, FABP6, POU6F1, SCMH1, MERTK, SLC25A38, PAFAH1B1, MAPKAPK2, ABHD11, RAP2B, S1PR4, SGTA, SLC35A2, FRMD6-AS1, B3GLCT, KLHL40, PJA1, CBFA2T2, SDHD, CIMAP3,
B3GNT1, LNPEP, DNAJC9-AS1, FARSA, PDP1, AGRN, RBBP4, LRRC3C, BBS10, DUSP3, FADD, SF3B6, DERL2, PMM2, SMG6, POC1B, SLC25A5-AS1, NR4A3, ENPP1, MED29, PRELID1, ENKUR, ASPH, RNF138P1, MIR4738,
CEP43, HOTAIRM1, SNORD27, MFAP3L, CSTF1, KLRC4-KLRK1, ASS1, NUP98, PSME1, SAMD1, AMOTL1, PSTK, FBXO15, GBP3, AKAP13, LINC01194, COXFA4L3, CTTNBP2NL, COMTD1, C8orf82, HOXA5, POMP, PLEKHH1, RPL10, RABGAP1,
MIR4442, DYNLL2, C3orf18, MAGEA12, DNAJC24, PACSIN3, CCDC102A, IBTK, C6orf132, DISP1, C2CD3, ODAD1, PANK3, TM7SF3, PDZD7, RAB14, ATP5F1D, FCER2, TMEM47, DNAI1, H4C1, SLC35B2, PCOLCE2, CIRBP, FRMD3,
RPS16, GDF15, GTF3C3, OR11L1, MRPL14, PYCR1, AP2M1, LPP-AS2, EHD4, DLX3, PIGT, D2HGDH, NUDT19, LEPROT, AP4S1, KAT5, CHD7, PRR29, NHERF1, HAPSTR1, CENPN, CCSER2, RNF2, HECTD4, MRPL39,
SNORD49B, KLHL26, ACTR10, SNORA9, SYT1, ACER3, STBD1, NPTX1, CCDC102B, SNHG32, PSMA5, RNF7, SEPTIN6, MIR3131, DHRS1, ERICH6, RTN2, CEACAM1, ITPKC, SLC2A3, CDC42EP4, CDH24, RINT1, HACD1, H3C11,
GMPR, CASP2, TRERF1, CPZ, ADD3, MYSM1, GUF1, PI4KB, HOXA13, MCTS1, KLHDC7B, COP1, RCN2, CENPP, DGCR8, BTN2A2, SLITRK5, TMEM44, CTR9, PRR7, SOCS4, EFNB2, FAM117B, TOMM20, MTF2,
RAE1, SEMA4C, CELSR1, POLR1D, TMEM106C, PLAGL2, H2BC15, BBX, TEKT4P2, SLC67A1, AQP3, JAK2, CCNK, ARHGEF2, MTMR14, HELZ2, ANXA7, ATMIN, HYOU1, DTYMK, GLYCTK, C12orf60, SLC35B3, P3H3, MTCH1,
NDUFS1, NAT14, TAF6, EIF2AK1, ITGB1BP1, PLAGL1, DSCR4, PTK2, MDFIC, DHPS, B4GALT7, DGAT1, EME2, ATG101, PKP4, SYCP2, HECW2, OR2L13, ADI1, KHNYN, MAP2K5, NDUFAB1, PIAS4, MIDEAS, POLR3B,
ELOVL5, MUC20, ADIPOR1, LRRC40, MIR142, LASP1, CDCA7, NPAS2, CEP72, TFCP2, APBB3, TEAD1, RALGPS1, LONP1, POLB, CIP2A, CRYZL1, GK5, MRPL18, PHF1, GPR155, METTL1, RPL13A, CYP2R1, SRP14,
SERBP1, CHCHD10, MYO1F, TFIP11, INCA1, NELFA, NDC1, ANKRD13A, ACE, EIF6, CNIH4, DCTN2, MIR4795, HOPX, CRTAP, HHIPL2, ETV6, CD200R1, S1PR2, MIR4449, TAMM41, CBS, PHLDB3, SUB1, RPL21,
RELL1, DRAM2, SNRNP27, ANKRD31, SCAMP4, GTPBP8, PIK3CA, GJC2, SLC25A11, FBXL17, MLKL, SOD1, CDKN2C, CLCN7, EIF4ENIF1, MR1, NEK5, MBTPS1, MIR4285, PDXK, JMJD4, KRTAP1-1, DDX20, GTF2A1, PPP1R37,
C4orf33, CLTA, PIGZ, SLX4IP, ICE1, H1-3, ACADVL, SRD5A3, SRPK2, ABCA2, RTL8C, GALT, HNRNPA3, GEMIN8, DGKA, NLRX1, SAT1, PMF1-BGLAP, DHX8, PIH1D1, LINC00612, SCAND1, DHX9, PRDX4, LMF2,
PPAN, MRPS25, INSC, VCF1, SFMBT2, LOC339807, FBXL15, GRPEL1, PRPF6, TRAF6, FKBP1A, HOXC4, DDX25, RNASEH1, ANKH, PNPLA6, ARPIN, PCGF1, RNF149, RPL26L1, RIN3, MAP10, SUPV3L1, RWDD2A, SCFD1,
ECI2, RECQL, HNRNPH3, PEX7, ETV5, KIF16B, LSM10, PPIC, DSCR8, ORAI3, HNRNPUL2, C12orf75, MCF2L2, EMC1, CNST, ACTA2, CKS2, C1orf122, RARS1, SH3GLB2, KISS1R, PPP4R4, NCKIPSD, LOC100128164, GP1BB,
AGTRAP, E2F7, CSTB, FLVCR2, CXCR1, ATXN7L1, SIX2, ANAPC1, SETD3, DBR1, C16orf54, PREPL, LAS1L, EIF4H, SNORA48, LINC00525, MED10, SAMHD1, EIF2B4, CBX8, AK1, MACC1, GATAD2B, LPXN, MIR548Z,
PEX3, ANKRD22, BIRC3, SNORD12B, SPG21, FZD2, MST1P2, JOSD1, SEMA3C, TREM1, B4GALT4, GGA3, CDADC1, INTS9, FAM76A, PKIG, SLC35G6, PITPNM1, MIR3143, EZH1, LINC02897, IQGAP1, PREB, DDX18, C10orf88,
DAGLB, KCNK1, PLD1, PDLIM5, METAP1D, FAM114A1, CIAO1, TCN2, AAGAB, OGFRL1, NUDT16, CYB5R5, ERCC5, RTEL1, COPZ1, LOC100505782, SLC12A9, SKP1, PSMA7, LGALS3BP, PATL1, TMC8, CNPY3, DNAAF2, SLC38A2,
E2F1, DTX3L, SEPT5-GP1BB, DMRTA1, RBCK1, PLEKHG2, CCDC88B, EGR3, MUCL3, SNORD104, KIF14, RIMS3, MOB3A, KLHL24, DNASE2, ITPRID2, FICD, KPNA4, SLC35E4, NOP56, H1-5, MPND, SRM, PGRMC1, RAD51,
MGC16275, PPP1R8, CAPN7, ELAC2, SLC20A1, FBXO41, SGCB, RUFY1, DDX47, PIGU, OXNAD1, LOC100507346, ANKRD16, SLC25A14, TRAPPC12, SPRR2C, SNX7, ENTPD7, HECA, COASY, TMEM182, RANBP9, DOCK11, SLC9A1, IMMT,
PTGR2, TNFAIP8, KCTD19, PTPRF, ALG10, H2AC25, AFMID, TGFBRAP1, FXR2, TRAIP, MIR124-3, SLC25A51, KCNC4, C1S, ST6GALNAC1, SS18L2, KLHL35, CYP26A1, KIF5B, CDC42BPB, LINC00324, POGK, HOXB2, CACTIN-AS1, MZT2A,
COG1, NINJ1, TCP1, CDK5R1, CTSB, STRIP1, RPUSD3, SPPL3, MDM4, MAP2K3, SRSF5, QSER1, STAU2, AIRIM, MIR4466, STX8, FXYD7, RNF121, SAR1A, P2RX5-TAX1BP3, PARP9, LOC100507156, LOC646471, LIN7C, PSMC1,
CEP128, MSL2, MIR33B, GPATCH4, KIAA0040, GPR150, CPSF3, LEPR, DPY19L4, SP1, BIRC6, CCDC121, AHCTF1, MFSD8, CD300LG, GFPT1, RTTN, SPART-AS1, SELENOF, OR2F2, LOC374443, IL27RA, TLE3, RHOQ, TP53TG1,
IRAK1, GPR68, MRPS30, RPUSD2, TMBIM6, LDAF1, KIAA0825, NT5DC3, CD79B, ITGB1, ESF1, TNNI3, COG7, NR1D1, FPGT, RNF138, RRAGB, PIGW, RBBP9, GRAMD1C, NT5DC1, FBXW8, CAPRIN2, TBC1D4, SUCLA2

Link: http://www.ncbi.nlm.nih.gov/gene/2002
